# PDE1C

Organism: Homo sapiens
Source: Harmonizome dataset Pathway Commons Protein-Protein Interactions
Set type: interacting protein
Association: protein-protein associations from low-throughput or high-throughput protein-protein interaction data
Measurement: association by data aggregation

phosphodiesterase 1C, calmodulin-dependent 70kDa. Cyclic nucleotide phosphodiesterases (PDEs) catalyze hydrolysis of the cyclic nucleotides cAMP and cGMP to the corresponding nucleoside 5-prime-monophosphates. Mammalian PDEs have been classified into several families based on their biochemical properties. Members of the PDE1 family, such as PDE1C, are calmodulin (see MIM 114180)-dependent PDEs (CaM-PDEs) that are stimulated by a calcium-calmodulin complex (Repaske et al., 1992 [PubMed 1326532]).[supplied by OMIM, Oct 2009] (NCBI Entrez Gene Database, 5137)

Genes (1):
- CALM1 (calmodulin 1)

Link: http://www.ncbi.nlm.nih.gov/gene/5137
